Phenotype: cardiac muscle cell proliferation
Species: Danio rerio
Database: ZFIN single-gene phenotypes, by affected structure or process
Description: The expansion of a cardiac muscle cell population by cell division.
Identifier: GO:0060038
Synonyms: cardiac myocyte proliferation; heart muscle cell proliferation
Parent terms: is a striated muscle cell proliferation; part of cardiac muscle tissue growth
Aspect: biological process

Genes whose perturbation gives this phenotype (8):
- mstnb (myostatin b): (increased occurrence) mstnb<bns5/bns5>; hsc4Tg ZDB-PUB-180801-3
- npr3 (natriuretic peptide receptor 3): (decreased rate) zf522Tg + MO1-npr3 ZDB-PUB-140220-4
- cald1b (caldesmon 1b): (disrupted) WT + MO1-cald1b ZDB-PUB-081114-14; (disrupted) WT + MO2-cald1b ZDB-PUB-081114-14
- tbx20 (T-box transcription factor 20): (decreased process quality) TL + MO3-tbx20 ZDB-PUB-161203-6
- scn5lab (sodium channel, voltage gated, type V-like, alpha b): (decreased process quality) f2Tg + MO1-scn5lab + MO4-tp53 ZDB-PUB-130607-12
- slc4a1a (solute carrier family 4 member 1a (Diego blood group)): (increased occurrence) slc4a1a<tr265/tr265> ZDB-PUB-110719-26
- erbb2 (erb-b2 receptor tyrosine kinase 2): (arrested) erbb2<st61/st61>; s879Tg ZDB-PUB-101101-3
- tln1 (talin 1): (decreased process quality) tln1<f102k/f102k> ZDB-PUB-150828-8
